# AAGAGAA

Organism: Gallus gallus
Source: miEAA, miRBase Seed family mature

microRNAs (1):
- gga-miR-6631-5p
